# hypogammaglobulinemia

Organism: Homo sapiens
Source: Harmonizome dataset HPO Gene-Disease Associations
Set type: phenotype
Association: gene-phenotype associations by mapping disease genes to disease phenotypes
Measurement: association by data aggregation

A B cell deficiency that is caused by a reduction in all types of gamma globulins. (Human Disease Ontology, DOID_2583)

Genes (82):
TNFRSF13C, RAG1, LAMTOR2, CXCR4, PIK3CD, IKBKB, CIITA, CD40LG, TCF3, DOCK8, CNBP, SH2D1A, PIK3R1, IL2RG, DCLRE1C, UNG, TNFSF12, ZAP70, STX1A, PRKCD, CCBE1, LRRC8A, RNF168, AICDA, NHEJ1,
IL21, CD40, CFTR, TNFRSF11A, CAVIN1, CD81, RMRP, EPG5, SPINK5, ADA2, JAK3, CARD11, MS4A1, BTK, DNMT3B, ITK, COG6, BLNK, ZBTB24, TNFRSF13B, WAS, ICOS, MAN2B1, LRBA, FAT4,
BLM, RFXANK, MOGS, GTF2H5, B2M, ERCC3, ERCC2, CD27, TCN2, SLC46A1, AK2, TGFB1, CD79B, IL2RA, RBM8A, IGHM, CD19, CD79A, IGLL1, SP110, NFKB2, ATM, RFXAP, PMM2, RAG2,
IKBKG, RFX5, NBN, DCTN4, PLCG2, XIAP, CR2

Link: http://compbio.charite.de/hpoweb/showterm?id=HP:0004313
